Organism: Mus musculus
Source: Enrichr library Allen Brain Atlas 10x scRNA 2021
Set type: marker genes of a cell type
Resource: https://portal.brain-map.org/

Up-regulated or higher (14):
- Ndn (necdin, MAGE family member)
- Lipe (lipase E, hormone sensitive type)
- Kcnj9 (potassium inwardly-rectifying channel, subfamily J, member 9)
- Gm36529 (predicted gene, 36529)
- Krtcap2 (keratinocyte associated protein 2)
- Xiap (X-linked inhibitor of apoptosis)
- Wdr44 (WD repeat domain 44)
- Zfat (zinc finger and AT hook domain containing)
- Smg6 (SMG6 nonsense mediated mRNA decay factor)
- A330102I10Rik (RIKEN cDNA A330102I10 gene)
- Rprm (reprimo, TP53 dependent G2 arrest mediator candidate)
- Sergef (secretion regulating guanine nucleotide exchange factor)
- Gm40841 (predicted gene, 40841)
- Xkr6 (XK related 6)

Down-regulated or lower (33):
Gpm6b Zc3h15 Grin1 Gria1 Cntn3 Sorbs2 Prelid3a Acadl Gabbr2 Slit3 Pitpnb Purg Pkn2 Anp32a Prrc2c Astn1 Mtif2 Srgap3 Astn2 Cacna1b Shank1 Son Plxna4 Ube2e1 Pias1
Mpped1 Ybx1 mt-Nd3 Plxna2 Gria4 Hnrnph3 Rasal2 Rere

Gene set: Mouse 315 NP SUB
